Organism: Homo sapiens
Source: Enrichr library GWAS Catalog 2025
Set type: genes mapped to variants associated with a trait
Resource: https://www.ebi.ac.uk/gwas

Genes (31):
- ADRB1 (adrenoceptor beta 1)
- ARHGAP42 (Rho GTPase activating protein 42)
- ATP2B1 (ATPase plasma membrane Ca2+ transporting 1)
- BRAP (BRCA1 associated protein)
- CABCOCO1 (ciliary associated calcium binding coiled-coil 1)
- CASZ1 (castor zinc finger 1)
- CLCN6 (Cl-/H+ antiporter 6)
- CSK (C-terminal Src kinase)
- EBF1 (EBF transcription factor 1)
- EVX1 (even-skipped homeobox 1)
- FES (FES proto-oncogene, tyrosine kinase)
- FGF5 (fibroblast growth factor 5)
- GRB14 (growth factor receptor bound protein 14)
- GUCY1A1 (guanylate cyclase 1 soluble subunit alpha 1)
- H4C3 (H4 clustered histone 3)
- HOXC4 (homeobox C4)
- KCNK3 (potassium two pore domain channel subfamily K member 3)
- LMAN1L (lectin, mannose binding 1 like)
- MECOM (MDS1 and EVI1 complex locus)
- MSRA (methionine sulfoxide reductase A)
- NPR3 (natriuretic peptide receptor 3)
- PCNX3 (pecanex 3)
- PLEKHG1 (pleckstrin homology and RhoGEF domain containing G1)
- RP1L1 (RP1 like 1)
- SH2B3 (SH2B adaptor protein 3)
- SIPA1 (signal-induced proliferation-associated 1)
- SLC4A7 (solute carrier family 4 member 7)
- TBX3 (T-box transcription factor 3)
- XKR6 (XK related 6)
- ZNF652 (zinc finger protein 652)
- ZNF831 (zinc finger protein 831)

Set: MEAN ARTERIAL PRESSURE X ALCOHOL CONSUMPTION (LIGHT VS HEAVY) INTERACTION (2DF TEST)
